GO term: acrosome assembly
Species: Rattus norvegicus
Database: Gene Ontology annotations
Description: The formation of the acrosome from the spermatid Golgi.
Identifier: GO:0001675
Synonyms: acrosome formation
Parent terms: is a developmental process involved in reproduction; is a cellular component assembly involved in morphogenesis; is a cellular process involved in reproduction in multicellular organism; is a secretory granule organization; is a organelle assembly; part of spermatid development
Child terms with annotated genes: proacrosomal vesicle fusion (2)
Aspect: biological process
Evidence codes: IBA biological aspect of ancestor; IEA electronic annotation; IEP expression pattern; ISO sequence orthology; ISS sequence or structural similarity

Genes annotated directly (11):
- Cylc1 (cylicin 1): acts upstream of or within, ISO | involved in, ISO
- Fabp9 (fatty acid binding protein 9): involved in, IEP PMID:7958448
- Actl9b (actin-like 9b): involved in, ISS
- Fam209a (family with sequence similarity 209 A): involved in, IEA
- Chn2 (chimerin 2): involved in, IEP PMID:8440677; IBA
- Ccdc136 (coiled-coil domain containing 136): involved in, IBA; ISO
- Vps13b (vacuolar protein sorting 13 homolog B): involved in, IEA; ISO
- Cfap65 (cilia and flagella associated protein 65): involved in, IEA; ISO
- Txndc8 (thioredoxin domain containing 8): involved in, IEP PMID:15181017
- Izumo3 (IZUMO family member 3): involved in, IEA; ISO
- Pdcl2 (phosducin-like 2): acts upstream of or within, ISO | involved in, ISO

Genes annotated directly: involved in, ISS; IEA; ISO (4):
Garin1a Pfn4 Pln Spink2

Genes annotated directly: acts upstream of or within, ISO (16):
- Pla2g3 (phospholipase A2, group III)
- Sec23ip (SEC23 interacting protein)
- Cep78 (centrosomal protein 78)
- Tbc1d20 (TBC1 domain family, member 20)
- Tbpl1 (TATA-box binding protein like 1)
- Pafah1b1 (platelet-activating factor acetylhydrolase 1b, regulatory subunit 1)
- Cep70 (centrosomal protein 70)
- Dcaf17 (DDB1 and CUL4 associated factor 17)
- Ccdc42 (coiled-coil domain containing 42)
- Poc1b (POC1 centriolar protein B)
- Tmf1 (TATA element modulatory factor 1)
- Garin3 (golgi associated RAB2 interactor family member 3)
- Fsip1 (fibrous sheath interacting protein 1)
- Kiaa0319l (KIAA0319 like)
- Slc71a1 (solute carrier family 71 member 1)
- Nectin2 (nectin cell adhesion molecule 2)

Genes annotated directly: involved in, ISS; ISO (6):
- Acrbp (acrosin binding protein)
- Actl7a (actin-like 7a)
- Garin1b (golgi associated RAB2 interactor 1B)
- Mycbpap (Mycbp associated protein)
- Rfx2 (regulatory factor X2)
- Slc9a8 (solute carrier family 9 member A8)

Genes annotated directly: involved in, ISO (5):
Cylc2 Ccdc38 Sppl2c Actl9 Tmprss12

Genes annotated directly: acts upstream of or within, ISO | involved in, IBA (4):
- Zpbp (zona pellucida binding protein)
- Zpbp2 (zona pellucida binding protein 2)
- Spaca1 (sperm acrosome associated 1)
- Agfg1 (ArfGAP with FG repeats 1)

Further genes annotated to more specific terms (1):
Sox30
